ERCC8 (ERCC excision repair 8, CSA ubiquitin ligase complex subunit)
Homo sapiens, ChIP-Atlas target genes

Method: ChIP-seq peaks within 1 kb of the transcription start site, averaged over public experiments; at most 1,000 genes are listed

Genes ranked by mean peak score (208):
ELMOD1, YJU2, CRYBB2, MAP3K12, PAXBP1, CMSS1, ZMYM3, PHYH, PLA2G7, KCNIP4, BAIAP2L2, CSAG3, RHOC, SNX16, INTS5, NAV3, BCL9, SPDYE14, SPDYE10, CPLX2, MDGA1, TYR, STX6, ZNF462, MECOM,
RHOBTB2, WBP4, ELF1, TNRC6A, SLITRK3, CYSLTR2, MTRNR2L2, ELAPOR1, CFAP276, HMGN4, LDB2, ERAP1, CABIN1, H4C8, ILF2, MTRNR2L8, SHOX2, KNL1, CRACR2A, COL6A1, SOX5, PRDM6, CFAP418, ELAVL2, RICTOR,
RNASE4, ANG, DCT, GABRA2, AIFM2, RGPD2, RGPD1, KRTAP9-6, KCNH2, HOXC8, CST9, CASC3, QRFPR, CCDC66, CACNG2, SLC35F3, OR10G9, NCOA7, LIMD1, PPP2R2C, HOXB13, RPL26, WT1, CELF2, BRWD3,
HMGA2, ADGRG1, SACM1L, HECW2, PABPC5, KCNH7, RAPGEF2, ALOX12B, FCHSD2, TP53I3, GOLGA6L6, LTA4H, TNR, FLI1, USP17L7, HSPA6, TRPV1, H3C10, SLCO2A1, H2BC8, H2AC8, SPATA13, ALOXE3, ATF3, CEACAM4,
GPR85, NPAS3, RAPH1, TRPC5, RTL4, DNAJA4, RBFOX3, FOXN1, RD3, RABGAP1L, KCNAB2, TMEM132B, SLITRK5, PSG8, BCL6, EPHX2, ZNF697, CCKBR, PRMT8, SYT8, GBA1, ARAP3, SHF, H3C6, NDUFS7,
ZBTB20, DACH1, BECN2, LOC102723623, GOLGA6L22, BASP1, KDELR1, WHRN, LGR6, LCK, RPAP3, TMEM8B, FAM221B, CCN1, SERPINB7, GABRA3, NEMF, ARHGAP24, IL17REL, CACNG7, ATAD3C, THAP10, LRRC49, UGT3A2, NDP,
VOPP1, GDF5, H2BC13, H2AC13, IL1R2, FAM241A, CLEC16A, BTN3A3, WNT9B, SMOC1, OR1F1, OGFRL1, CCDC146, OBSL1, INHA, SMG6, SLC16A9, SCML4, LUC7L2, GRAMD1B, GABRA4, FMC1-LUC7L2, FMC1, PDE4B, WDR74,
GCM2, OVGP1, TFAP4, MEIS2, TMEM114, IL1RAPL1, BRINP3, SERPINA11, SMAP2, AXL, SST, MTAP, LUZP2, FAAP20, PAX3, SIGIRR, SHROOM2, KIAA0319, CXXC4, POLR3E, CYP4F11, LOC100132202, IGSF5, KLHL32, KLK14,
RYR3, SOX8, LMF1, CLEC12B, FAIM, ARHGAP6, H2BC4, H2AC6
